MutSalpha complex
Mus musculus, Gene Ontology annotations

A heterodimer involved in the recognition and repair of base-base and small insertion/deletion mismatches. In human the complex consists of two subunits, MSH2 and MSH6.

Identifier: GO:0032301
Synonyms: MSH2/MSH6 complex
Parent terms: is a mismatch repair complex; is a nuclear protein-containing complex
Aspect: cellular component
Evidence codes: IBA biological aspect of ancestor; IDA direct assay; IEA electronic annotation; ISO sequence orthology

Genes annotated directly (2):
- Msh2 (mutS homolog 2): part of, IDA PMID:16713580; IBA; IEA; ISO
- Msh6 (mutS homolog 6): part of, IDA PMID:16713580; IBA; IEA; ISO
